# increased protein methyltransferase activity

Organism: Schizosaccharomyces pombe
Source: PomBase single-locus phenotype annotations

A molecular function phenotype in which the observed rate of protein methyltransferase activity is increased.

Genes whose perturbation gives this phenotype (1):
- mam4 (protein-S isoprenylcysteine O-methyltransferase Mam4): mam4+ (wild_type, Overexpression, Other) PMID:9032282

Identifier: FYPO:0005724
Parent terms: is a increased catalytic activity; is a abnormal protein methyltransferase activity
